GO term: calcineurin complex
Species: Bos taurus
Database: Gene Ontology annotations
Description: A heterodimeric calcium ion and calmodulin dependent protein phosphatase composed of catalytic and regulatory subunits; the regulatory subunit is very similar in sequence to calmodulin.
Identifier: GO:0005955
Synonyms: protein phosphatase type 2B complex
Parent terms: is a protein serine/threonine phosphatase complex; is a intracellular protein-containing complex
Aspect: cellular component
Evidence codes: IBA biological aspect of ancestor; IDA direct assay; IEA electronic annotation

Genes annotated directly (5):
- PPP3CB (protein phosphatase 3 catalytic subunit beta): part of, IEA
- PPP3R2 (protein phosphatase 3 regulatory subunit B, beta): part of, IBA
- PPP3CA (protein phosphatase 3 catalytic subunit alpha): part of, IDA PMID:1715244; IBA
- A0AAA9S9T4: part of, IEA
- PPP3R1 (protein phosphatase 3 regulatory subunit B, alpha): part of, IDA PMID:1715244; IBA
